syntaxin binding
Saccharomyces cerevisiae S288C, Gene Ontology annotations

Binding to a syntaxin, a SNAP receptor involved in the docking of vesicles.

Identifier: GO:0019905
Parent terms: is a SNARE binding
Aspect: molecular function
Evidence codes: IBA biological aspect of ancestor; IDA direct assay; IMP mutant phenotype

Genes annotated directly (1):
- SLY1 (syntaxin-binding protein): enables, IDA PMID:12186954; IMP PMID:12186954; IDA PMID:15372079; IBA

Genes annotated directly: enables, IBA (9):
SEC1 SEC9 SNC1 SNC2 SPO20 SRO7 SRO77 VPS52 VPS54
